microRNA set: GO0045900 negative regulation of translational elongation
Species: Homo sapiens
Database: miEAA, miRWalk GO mature

microRNAs (7):
- hsa-miR-18a-3p
- hsa-miR-421
- hsa-miR-877-3p
- hsa-miR-26b-5p
- hsa-miR-92b-3p
- hsa-miR-33b-5p
- hsa-miR-196a-5p
